# antigen processing and presentation of endogenous antigen

Organism: Mus musculus
Source: Gene Ontology annotations
Aspect: biological process
Evidence codes: IGI genetic interaction; IMP mutant phenotype

The process in which an antigen-presenting cell expresses antigen (peptide or lipid) of endogenous origin on its cell surface in association with an MHC protein complex.

Genes annotated directly (1):
- Atg5 (autophagy related 5): acts upstream of or within, IGI with Aire (occurs in medullary thymic epithelial cell) PMID:23382543; IMP (occurs in medullary thymic epithelial cell) PMID:23382543

Further genes annotated to more specific terms (33):
- Azgp1 (alpha-2-glycoprotein 1, zinc)
- B2m (beta-2 microglobulin)
- Cd1d1 (CD1d1 antigen)
- Get3 (guided entry of tail-anchored proteins factor 3, ATPase)
- H2-D1 (histocompatibility 2, D region locus 1)
- H2-K1 (histocompatibility 2, K1, K region)
- H2-L (histocompatibility 2, D region locus L)
- H2-M1 (histocompatibility 2, M region locus 1)
- H2-M10.1 (histocompatibility 2, M region locus 10.1)
- H2-M11 (histocompatibility 2, M region locus 11)
- H2-M2 (histocompatibility 2, M region locus 2)
- H2-M3 (histocompatibility 2, M region locus 3)
- H2-M9 (histocompatibility 2, M region locus 9)
- H2-Q10 (histocompatibility 2, Q region locus 10)
- H2-Q6 (histocompatibility 2, Q region locus 6)
- H2-Q7 (histocompatibility 2, Q region locus 7)
- H2-Q8 (histocompatibility 2, Q region locus 8)
- H2-Q9 (histocompatibility 2, Q region locus 9)
- H2-T23 (histocompatibility 2, T region locus 23)
- H2-T24 (histocompatibility 2, T region locus 24)
- H2-T3 (histocompatibility 2, T region locus 3)
- H2-T5 (histocompatibility 2, T region locus 5)
- H60b (histocompatibility 60b)
- H60c (histocompatibility 60c)
- Ide (insulin degrading enzyme)
- Raet1a (retinoic acid early transcript 1, alpha)
- Raet1b (retinoic acid early transcript beta)
- Raet1c (retinoic acid early transcript gamma)
- Raet1d (retinoic acid early transcript delta)
- Raet1e (retinoic acid early transcript 1E)
- Tap1 (transporter 1, ATP-binding cassette, sub-family B (MDR/TAP))
- Tap2 (transporter 2, ATP-binding cassette, sub-family B (MDR/TAP))
- Tapbp (TAP binding protein)

Identifier: GO:0019883
Synonyms: antigen presentation, endogenous antigen
Parent terms: is a antigen processing and presentation
Child terms with annotated genes: antigen processing and presentation of endogenous peptide antigen (32); antigen processing and presentation, endogenous lipid antigen via MHC class Ib (1)
